Organism: Mus musculus
Source: miRecords validated targets

Validated targets (2):
- Mapk14 (mitogen-activated protein kinase 14): PMID 15685193
- Hes1 (hes family bHLH transcription factor 1): PMID 20036862

microRNA: hsa-miR-124
